# PHF21A (PHD finger protein 21A)

Organism: Homo sapiens
Source: ChEA3 tissue library, ovary
Content: genes co-expressed with the factor in samples of this tissue

Co-expressed genes (300):
CCDC97 GGT2P RP11-1379J22.7 RP13-36G14.3 RP11-368M16.6 GOLGA2P6 CTD-2349P21.1 IGHEP2 RP11-395L14.13 MLLT6 SLAMF6P1 RETN RPL29P23 TMPPE ZFHX2 GPAA1P1 CTD-3214H19.4 EPHA8 CSRNP1 IGLVIVOR22-1 CACNA1F TBC1D5 ARID1A KRT8P26 IGHVII-78-1
ATP6V1B1 TNFSF14 MT3 RP3-521E19.3 ZNF236 RP11-446E24.4 ADH5P2 OR13J1 AC013467.1 CDK13 AC002310.11 RP11-317G22.2 ASH2LP1 RP1-263J7.2 KLF7 ENPP7P9 RPS11P5 OR52K3P RPS2P6 KSR1 TRAV19 CARD9 AKAP8P1 RBMY2FP CD177P1
KB-1592A4.16 STXBP2 CHADL GGA2 ALOX5 RP11-723O4.6 YLPM1 UBAP2L HERC2 SRCAP AC018738.2 RP11-263K19.8 AMBRA1 BET1L STX16-NPEPL1 RP11-1099M24.7 RNF44 PCDH19 AHCYP7 CCER2 LARGE2 ASPRV1 SUFU CTD-2192J16.24 CRPPA
RP11-206L10.2 MPZ LRRC73 CLCN6 FFAR3 ATG16L2 PCDHGB2 PDE6G RP1-19N1.1 FABP5P11 CRTC3 RP11-346J10.2 ASB8 UCN MARF1 TMEM94 RUNX1 CCR1 SH3BP2 RP11-727F15.14 SEC14L1 RAB3C KRT16 BPTF EP300
RCOR2 SIRPD CSF2RB DEFT1P ARHGAP9 MIB2 FBXO44 FMNL1 RP11-293K19.1 TET3 APOBR GAPDHP47 ERN1 GMIP ITGAM CTD-2207O23.3 AC107983.4 FHIP1B CDK18 ZNF859P ALG1L5P RP11-64K10.1 RP4-576H24.2 MBD6 NBEAL2
ZBTB7C RP11-1277A3.2 RP11-490G8.1 RP11-476M19.1 AC016739.2 FTH1P2 ITGB1P1 RHOQP1 MXD4 PNPLA6 SGSH RP5-877J2.1 PTK2B CYBC1 SASH3 RP11-321N4.5 CSNK1D RPL14P1 TAF1C RAB4B-EGLN2 RP11-145O15.2 CTAGE3P AC079325.6 PSD3 RP11-12J10.3
ACE INTS11 NPEPL1 CH17-184J24.1 ADGRE3 ERICH1 PRRC2C SSX7 STK11IP PTDSS2 NFIC NADK AC016894.1 MEF2C USP17L15 KDM4B ARNT DOK3 RP11-848G14.5 ABCA7 FCGR3B KMT2B MAU2 GRAMD1A CARD8
PRKCD AC011330.5 TNFRSF14 RERE POM121 PARP6 STAB1 TLR6 RP11-188C12.2 NCF4 MT1A OR3A1 MYL4 AGAP6 PCNX3 CCR2 RP11-798K23.3 CARM1LP PGS1 CNNM3 EIF4G3 PADI4 BUB1B-PAK6 PPP1R2B HERC2P2
NAV2 PDSS1P1 AVPR1B OR7E85P CD300LB CFAP119 PRDM2 RP11-812E19.5 DYSF KCNQ1 SBF1 NR1D1 HNRNPA1L3 MDGA1 TTLL3 OR7E111P AC018755.18 GIGYF1 ZNF175 HERC2P3 MAN2C1 ZNF653 FCMR ENGASE HMGCLL1
IRF2 RPAP1 H2BP1 FAHD2CP CLEC17A RAPGEF1 MMP21 DOCK8 AKNA VSX1 RP11-603B24.1 NUCLEOLIN ENPP7P12 DAAM2 ZC3H13 DENND3 AL365273.1 CYTH1 DEFB129 DENND4B MAGEC1 SEPTIN6 FGR PHB1P5 NATD1
ADGRE5 SPEN TTC21A SETD1A RIPOR2 SLC12A6 RARA GRK4 HNRNPA1P10 UNC5C AC017081.2 RNF20 DNHD1 BIN2P2 OR51I2 MYO1F ACTR1B ANKRD13D BRD10 BRINP2 ZNF710 SCAF4 GTF2IP20 TMPRSS7 ARRB2
RUNX2 ADHFE1 IGLL3P SELL ACRV1 ZNF418 PIK3R5 RP4-576H24.4 ZNF75A ZNF784 IK ZZEF1 LILRB3 MEF2D DCLRE1CP1 TBC1D3C CTD-3088G3.8 ZFC3H1 PHC2 PKD1P1 RP1-138B7.6 DUX4L27 HDAC4 RHCE HCK
